Organism: Homo sapiens
Source: Harmonizome dataset Pathway Commons Protein-Protein Interactions
Set type: interacting protein
Association: protein-protein associations from low-throughput or high-throughput protein-protein interaction data
Measurement: association by data aggregation

Genes (1132):
A2M, AARS1, ABCF1, ABL2, ABRAXAS2, ACACA, ACACB, ACADM, ACLY, ACOT13, ACOT8, ACOX1, ACTA2, ACTB, ACTBL2, ACTN1, ACTN4, ACTR3, ADRM1, ADSL, AFDN, AGK, AGL, AGO1, AGO2,
AHCY, AHNAK, AHSA1, AIFM1, AIMP2, AIP, AKAP8L, AKR1C1, AKT1, ALB, ALDH1B1, ALDH2, ALDH3A2, ALDH9A1, ALDOA, ALDOC, ALG1, ALYREF, AMPD1, ANK2, ANKRD28, ANKRD44, ANP32B, ANXA1, ANXA2,
ANXA4, ANXA7, AP1G1, AP2A1, AP2A2, AP2B1, AP2M1, APC, APOBEC3B, APOBEC3C, APP, ARAF, ARF1, ARF6, ARHGEF1, ARHGEF2, ARL2, ARPC3, ARPC4, ASPH, ATG2A, ATG2B, ATG3, ATG4B, ATG7,
ATP1A1, ATP2A2, ATP5F1A, ATP5F1B, ATP5F1C, ATP5MF, ATP5MG, ATP5MK, ATP5PO, ATP6V1B2, ATR, ATXN10, AURKB, BAG1, BAG2, BAG3, BAG4, BAG5, BAG6, BCKDHA, BMP2K, BRCA1, BRIX1, BRMS1, BROX,
BSG, BTBD8, BUB3, BZW2, C18orf32, C1QBP, CACYBP, CAD, CALML5, CALR, CALU, CAND1, CANX, CAP1, CAPNS1, CAPZA1, CAPZB, CARM1, CAT, CBR3, CBX3, CCDC85C, CCT2, CCT3, CCT4,
CCT5, CCT6A, CCT8, CD93, CDC37, CDC42EP1, CDC5L, CDIPT, CDK1, CDK11A, CDK4, CELF2, CENPE, CEP192, CEPT1, CFL1, CFTR, CHD4, CHORDC1, CHUK, CIRBP, CKAP5, CLIC1, CLIC2, CLIC5,
CLN6, CLNS1A, CLPB, CLPP, CLPX, CLTB, CLTC, CLTCL1, CMC1, CNN2, CNOT1, COA1, COA3, COMT, COPA, COPB1, COPE, COPG2, CORO1B, CORO1C, COX11, COX14, COX15, COX16, COX4I1,
COX5A, COX6C, COXFA4, CPNE1, CPSF6, CPSF7, CREBBP, CRKL, CSE1L, CSNK2A1, CSNK2B, CSTB, CTPS1, CTSA, CTSD, CTTN, CUL3, CYB5R3, CYP2C8, CYP4Z2P, DAB2, DARS1, DAZAP1, DCD, DCP1A,
DDB1, DDOST, DDX1, DDX17, DDX18, DDX21, DDX3X, DDX47, DDX5, DDX6, DGAT2L7P, DHX15, DHX30, DHX9, DIAPH1, DIMT1, DLAT, DLD, DNAJA1, DNAJA2, DNAJA4, DNAJB11, DNAJB12, DNAJB4, DNAJB5,
DNAJB6, DNAJC10, DNAJC3, DNAJC7, DNAJC9, DOK1, DPM1, DPYSL2, DSC2, DSG1, DSP, DUT, ECH1, ECHDC1, ECPAS, ECSIT, EDC3, EEF1A1, EEF1A2, EEF1B2, EEF1G, EEF2, EFTUD2, EIF2S3, EIF3B,
EIF3F, EIF3H, EIF3I, EIF3K, EIF4A1, EIF4H, EIF5, EIF5A, EIF5A2, EIF5B, ELAVL1, ELOC, EMD, EMG1, ENO1, ENO2, ENTR1, EP300, EPB41, EPDR1, EPN1, EPPK1, EPRS1, EPS15, EPS8,
ERLIN2, ERP44, ESYT1, ESYT2, EWSR1, EXOSC9, EZR, F7, FAF2, FAM120A, FAM193A, FAM91A1, FANCA, FANCC, FANCI, FAR1, FARSB, FASN, FAT1, FAU, FBF1, FDFT1, FEN1, FER, FERMT3,
FKBP4, FKBP5, FKBP8, FKBPL, FLCN, FLG2, FLNA, FLNB, FLNC, FLOT1, FLOT2, FN1, FNIP1, FOXK1, FOXK2, FSCN1, FTSJ3, FUS, FXR2, G3BP1, G6PD, GABARAP, GABARAPL1, GABARAPL2, GALE,
GALK1, GANAB, GAPDH, GAR1, GART, GATAD2A, GCDH, GCN1, GDI2, GFAP, GLA, GLB1, GLMN, GLRX3, GLUD1, GMPS, GNAI3, GPC6, GPHN, GPR37, GRPEL1, GRWD1, GSN, GSTK1, GSTO1,
GSTP1, GTF2I, GTF3C1, GTF3C3, GTF3C5, GTF3C6, GTPBP4, GYG1, GYS1, H1-10, H1-2, H1-3, H1-5, H2AC1, H2AC4, H2AZ2, H2BC11, H2BC12L, H2BC13, H2BC21, H2BC7, H4C6, HACD3, HADHA, HADHB,
HAX1, HCLS1, HDAC1, HEATR1, HECTD1, HIF1A, HIGD1A, HMGA1, HMGB1, HMGB2, HNRNPA0, HNRNPA1, HNRNPA2B1, HNRNPA3, HNRNPAB, HNRNPC, HNRNPCL1, HNRNPD, HNRNPDL, HNRNPF, HNRNPH1, HNRNPH2, HNRNPH3, HNRNPK, HNRNPL,
HNRNPM, HNRNPR, HNRNPU, HNRNPUL1, HPRT1, HRNR, HSD17B10, HSD17B12, HSD17B4, HSF1, HSP90AA1, HSP90AA2P, HSP90AB1, HSP90B1, HSPA1B, HSPA1L, HSPA2, HSPA4, HSPA4L, HSPA5, HSPA6, HSPA7, HSPA8, HSPA9, HSPB1,
HSPBP1, HSPD1, HSPE1, HSPG2, HSPH1, HTT, HUWE1, HYOU1, IARS1, IDI1, IFIH1, IGF2BP1, IGF2BP3, IGF2R, IGHG2, IGHM, IGKV1-5, IKBKB, IKBKE, IKBKG, ILF2, ILF3, ILK, IMMT, IMPDH2,
IPO4, IPO5, IPO7, IQGAP1, IQGAP2, IRS4, ISG15, ITGA4, ITGA5, ITGAV, ITGB1, JUP, KANK2, KARS1, KBTBD6, KBTBD7, KDELR2, KEAP1, KHDRBS1, KHSRP, KIDINS220, KPNA2, KPNB1, KRI1, KRT1,
KRT10, KRT13, KRT14, KRT16, KRT17, KRT18, KRT2, KRT24, KRT3, KRT31, KRT33B, KRT36, KRT4, KRT5, KRT6A, KRT6B, KRT6C, KRT75, KRT76, KRT77, KRT8, KRT82, KRT85, KRT9, KYAT3,
LAGE3, LARS1, LASP1, LCP1, LDHA, LDHB, LETM1, LETM2, LGALS1, LGALS3BP, LGALS4, LGALS7B, LGMN, LLGL1, LLGL2, LMNA, LRBA, LRPPRC, LRRC59, LSM12, LSM2, LTN1, LYAR, LYPLAL1, LZTR1,
MACF1, MAD2L1, MAEL, MAGED1, MAGED2, MAIP1, MAP3K3, MAP4, MAPKAPK5, MAPRE1, MARS1, MAST1, MAT2A, MATR3, MAVS, MBD3, MCM2, MCM3, MCM5, MCM6, MDH2, MDM2, MDN1, MGME1, MICOS13,
MIF, MLF2, MOG, MOV10, MPP1, MRPL13, MRPS23, MRPS28, MRPS34, MRPS6, MRTO4, MSN, MTA1, MTA2, MTHFD1, MTHFD2, MTMR3, MYBBP1A, MYCBP, MYH10, MYH9, MYL12B, MYL4, MYL6, NAA15,
NACA, NAP1L1, NAPA, NAPG, NARS1, NAT10, NBR1, NCBP1, NCOA7, NDUFA10, NDUFA2, NDUFA5, NDUFA8, NDUFA9, NDUFAF1, NDUFC2, NDUFS3, NDUFV2, NECAP2, NEDD4, NEK4, NEK9, NFATC4, NHERF2, NHP2,
NIF3L1, NIPSNAP1, NIPSNAP2, NMD3, NME1, NONO, NOP58, NOTCH2, NPEPPS, NPM1, NQO1, NRAS, NSMAF, NUCLEOLIN, NUDC, NUDT1, NUDT21, NUP155, NUP205, NUP210, NUP214, NUP88, NUP93, NUP98, NXF1,
OAT, OCIAD2, OLA1, OMA1, OSBPL8, OSGEP, OTUD4, P4HA2, PA2G4, PABPC1, PABPC4, PABPN1, PAFAH1B2, PAICS, PARD6B, PARD6G, PCBD1, PCBP1, PCBP2, PCCA, PCCB, PCMT1, PCNA, PDAP1, PDCD10,
PDCD5, PDE12, PDHB, PDIA3, PDIA6, PDLIM5, PELO, PELP1, PFKL, PFKP, PFN1, PFN2, PGAM2, PGAM5, PGK1, PGRMC1, PHB1, PHB2, PHGDH, PHLDA1, PI4KA, PICALM, PIP, PKM, PKP1,
PLEC, PLEKHG1, PLEKHO1, PLOD1, PLOD3, PLS3, PNKD, POF1B, POLDIP2, POLR1C, POLR2A, POLR2C, POLR2H, POT1, PPIA, PPID, PPP1CA, PPP1R9A, PPP1R9B, PPP2CA, PPP2R1A, PPP2R2B, PPP2R5C, PPP2R5E, PPP5C,
PPP6C, PPP6R1, PPP6R2, PPP6R3, PRDX1, PRDX2, PRDX3, PRDX4, PRDX6, PRKAA2, PRKCB, PRKCI, PRKCZ, PRKDC, PRKN, PRMT1, PRMT5, PRPF19, PRPF38B, PRPF39, PRPF4, PRPF8, PRPH, PRPS2, PRRC2C,
PSEN2, PSMA2, PSMA5, PSMA6, PSMB1, PSMB2, PSMB3, PSMB5, PSMB6, PSMC2, PSMC3, PSMC5, PSMC6, PSMD11, PSMD13, PSMD2, PSMD3, PSMG1, PSMG2, PTBP1, PTGES3, PUF60, PWP1, QARS, QKI,
QPCT, RAB10, RAB11B, RAB15, RAB1A, RAB1B, RAB33B, RAB35, RAB39A, RAB5C, RAB7A, RAC1, RAD18, RAD21, RAD50, RAE1, RAF1, RALY, RANBP6, RAP1B, RAP2B, RARS1, RASSF8, RBBP4, RBBP6,
RBBP7, RBM12, RBM14, RBM34, RBM39, RBMXL2, RCBTB1, RCC1, RCC2, RCN1, RCN2, RDH13, RDX, RFC3, RHBDD2, RNASEH2B, RNH1, RO60, RPA1, RPA2, RPAP3, RPL10, RPL10A, RPL10L, RPL11,
RPL12, RPL13, RPL13A, RPL14, RPL15, RPL17, RPL18, RPL19, RPL21, RPL22, RPL23, RPL23A, RPL24, RPL27, RPL27A, RPL28, RPL29, RPL3, RPL30, RPL31, RPL35, RPL36, RPL4, RPL5, RPL6,
RPL7, RPL7A, RPL8, RPLP0, RPLP1, RPLP2, RPN1, RPN2, RPS10, RPS13, RPS14, RPS15, RPS16, RPS17, RPS18, RPS19, RPS19BP1, RPS2, RPS20, RPS23, RPS24, RPS25, RPS26, RPS27, RPS3,
RPS3A, RPS4X, RPS5, RPS6, RPS7, RPS8, RPS9, RPTN, RSL1D1, RSU1, RTCB, RTRAF, RUVBL1, RUVBL2, S100A11, S100A16, S100A7, S100A8, S100A9, SAMHD1, SAR1A, SCO2, SCRIB, SDF2L1, SDF4,
SDHA, SDHB, SEC13, SEC16A, SEC22B, SEC23A, SEC23B, SEC24A, SEC24B, SEC24C, SEC61A1, SEC61A2, SEC61B, SEPTIN2, SEPTIN9, SERBP1, SERP1, SERPINB13, SERPINB2, SERPINB3, SERPINB4, SET, SF1, SF3A3, SF3B1,
SF3B2, SF3B3, SFN, SFPQ, SFXN1, SFXN3, SFXN4, SHKBP1, SIPA1, SKP1, SLC12A3, SLC16A1, SLC1A5, SLC25A1, SLC25A10, SLC25A11, SLC25A12, SLC25A13, SLC25A19, SLC25A21, SLC25A22, SLC25A3, SLC25A33, SLC25A4, SLC25A5,
SLC25A6, SLC2A1, SLC39A7, SLC3A2, SLC7A5, SMAP2, SMC1A, SMC3, SMC4, SMCHD1, SMIM20, SMN2, SMYD3, SNAP23, SNCA, SND1, SNRNP200, SNRNP70, SNRPA, SNRPB, SNRPB2, SNRPC, SNRPD1, SNRPD2, SNRPD3,
SNRPE, SNRPF, SNRPG, SNU13, SNX18, SNX4, SOD1, SPP1, SPTAN1, SPTBN1, SPTLC1, SQOR, SQSTM1, SRI, SRP14, SRPRB, SRRT, SRSF1, SRSF3, SRSF5, SRSF7, SRSF9, SSB, SSBP1, SSR1,
SSR3, SSR4, ST13, STAT1, STAT2, STAT3, STBD1, STIP1, STOM, STON2, STT3A, STUB1, STX4, STXBP2, STXBP3, SUB1, SUGT1, SUPT16H, SUPT5H, SURF1, SYNCRIP, SYNE2, TAB1, TAF15, TAGLN2,
TARS1, TARS2, TBC1D2B, TBK1, TBKBP1, TCAF1, TCP1, TECR, TELO2, TENM3, TERF1, TEX10, TF, TFAM, TFG, TFRC, TGM1, TGM2, THOC2, TIA1, TIAL1, TIMM13, TIMM21, TIMM23, TIMM50,
TIMMDC1, TK1, TKT, TLN1, TMED10, TMEM160, TMEM177, TMEM223, TMEM33, TMEM43, TMEM70, TMPO, TNRC6B, TOMM22, TOMM34, TOMM70, TOP1, TP53, TPM3, TPR, TRA2A, TRAFD1, TRAP1, TRIM21, TRIM28,
TRIM41, TRIP12, TRMT61A, TTC1, TTC4, TTC9C, TTI1, TTI2, TTLL12, TUBA1A, TUBA1B, TUBA1C, TUBA4A, TUBB, TUBB1, TUBB2B, TUBB3, TUBB4A, TUBB4B, TUBB6, TXN, U2AF1, U2AF2, U2SURP, UBA52,
UBC, UBE2L3, UBE2M, UBE2N, UBE2S, UBE3A, UBQLN2, UBR5, ULK2, UNC45A, UPF1, USP10, USP15, USP19, USP39, USP7, VAPA, VASP, VCL, VCP, VDAC1, VDAC2, VIM, VPS26A, VPS28,
VPS35, VPS4A, VTN, WBP2, WDR11, WDR4, WDR45, WDR45B, WDR6, WDR77, WIPI2, XPO1, XPO5, XPO7, XPOT, XRCC5, XRCC6, XRN2, YAE1, YBX1, YES1, YTHDC2, YTHDF2, YWHAB, YWHAE,
YWHAG, YWHAH, YWHAQ, YWHAZ, ZNF16, ZW10, ZYX

Gene list: DNAJB1
DnaJ (Hsp40) homolog, subfamily B, member 1.  (NCBI Entrez Gene Database, 3337)
Link: http://www.ncbi.nlm.nih.gov/gene/3337
